# Autosomal Recessive Centronuclear Myopathy

Organism: Homo sapiens
Source: Harmonizome dataset DisGeNET Gene-Disease Associations
Set type: disease
Association: gene-disease associations curated from genetic association studies
Measurement: genetic association by data aggregation from genome-wide association and other genetic association studies

Genes (16):
ACTA1 AMPH BIN1 CCDC78 DNM2 MTM1 MTMR14 MYH7 ORAI1 RYR1 SELENON SPEG STIM1 TPM2 TPM3 TTN

Link: https://www.disgenet.org/browser/0/1/0/C3645536
